post-mRNA release spliceosomal complex
Schizosaccharomyces pombe, Gene Ontology annotations

A spliceosomal complex that is formed following the release of the spliced product from the post-spliceosomal complex and contains the excised intron and three snRNPs, either U2 or U12, U5, and either U6 or U6atac.

Identifier: GO:0071014
Parent terms: is a spliceosomal complex
Child terms with annotated genes: U2-type post-mRNA release spliceosomal complex (3)
Aspect: cellular component
Evidence codes: IBA biological aspect of ancestor; IDA direct assay; IEA electronic annotation

Genes annotated directly (44):
- cwf7 (Prp19 complex subunit Cwf7): part of, IDA PMID:24442611
- smd2 (Sm snRNP core protein Smd2): part of, IDA PMID:24442611
- smd3 (Sm snRNP core protein Smd3): part of, IDA PMID:24442611
- saf4 (splicing-associated factor Saf4): part of, IDA PMID:24442611; IBA
- prp17 (Prp19 complex WD repeat protein Prp17): part of, IDA PMID:24442611
- sap145 (U2 snRNP-associated protein Sap145): part of, IDA PMID:24442611
- cwf11 (protein Cwf11): part of, IDA PMID:24442611
- cwf18 (protein Cwf18): part of, IDA PMID:24442611; IBA
- bis1 (splicing factor Bis1): part of, IDA PMID:24442611
- cdc5 (splicing factor Cdc5): part of, IDA PMID:24442611
- sde2 (splicing regulator Sde2): part of, IDA PMID:24442611; IBA
- cwf10 (GTPase Cwf10): part of, IDA PMID:24442611
- cwf15 (protein Cwf15): part of, IDA PMID:24442611
- lea1 (U2 snRNP-associated protein Lea1): part of, IDA PMID:24442611
- cwf5 (Prp19 complex subunit, RNA-binding Cwf5): part of, IDA PMID:24442611
- syf2 (SYF2 family splicing factor syf2): part of, IDA PMID:24442611; IBA
- smf1 (Sm snRNP core protein Smf1): part of, IDA PMID:24442611
- cwf3 (protein Cwf3): part of, IDA PMID:24442611; IBA
- pabp (major poly(A) binding protein Pabp/Pab1): part of, IDA PMID:24442611
- cwf4 (protein Cwf4): part of, IDA PMID:24442611; IBA
- prp45 (mRNA splicing protein Prp45): part of, IDA PMID:24442611
- spp42 (U5 snRNP complex subunit Spp42): part of, IDA PMID:24442611
- spf38 (U5 snRNP complex subunit Spf38): part of, IDA PMID:24442611
- prp19 (E3 ubiquitin-protein ligase PRP19): part of, IDA PMID:24442611
- cwf19 (protein Cwf19): part of, IDA PMID:24442611; IBA
- prp5 (Prp19 complex WD repeat protein Prp5): part of, IDA PMID:24442611
- prp22 (ATP-dependent RNA helicase, spliceosomal Prp22): part of, IDA PMID:24442611
- smg1 (Sm snRNP core protein Smg1): part of, IDA PMID:24442611
- ntr1 (RNA-binding splicing factor): part of, IDA PMID:24442611
- cip2 (RNA-binding protein Cip2): part of, IDA PMID:24442611; IEA
- prp43 (ATP-dependent RNA helicase Prp43): part of, IDA PMID:24442611; IEA
- cip1 (RNA-binding protein Cip1): part of, IDA PMID:24442611; IEA
- smd1 (Sm snRNP core protein Smd1): part of, IDA PMID:24442611
- mcp60 (protein Mcp60): part of, IDA PMID:24442611
- sme1 (Sm snRNP core protein Sme1): part of, IDA PMID:24442611
- brr2 (U5 snRNP complex subunit Brr2): part of, IDA PMID:24442611
- ssa2 (heat shock protein Ssa2): part of, IDA PMID:24442611
- cwf14 (regulator Swf14): part of, IDA PMID:24442611
- mug161 (CwfJ family splicing factor mug161): part of, IDA PMID:24442611; IBA
- cwf12 (protein Cwf12): part of, IDA PMID:24442611; IBA; IEA
- smb1 (Sm snRNP core protein Smb1): part of, IDA PMID:24442611
- cwf2 (active spliceosome conformation promoter Cwf2): part of, IDA PMID:24442611
- prp10 (U2 snRNP-associated protein SF3B1): part of, IDA PMID:24442611
- cyp1 (cyclophilin family peptidyl-prolyl cis-trans isomerase Cyp1): part of, IDA PMID:24442611

Further genes annotated to more specific terms (1):
ntr2
